OCT-x
Homo sapiens, Harmonizome dataset MotifMap Predicted Transcription Factor Targets

Set type: transcription factor
Association: target gene-transcription factor associations predicted using known transcription factor binding site motifs
Measurement: association by computational motif search

Genes (121):
- TSNAX-DISC1 (TSNAX-DISC1 readthrough (NMD candidate))
- ZHX2 (zinc fingers and homeoboxes 2)
- EHF (ETS homologous factor)
- SCAF1 (SR-related CTD associated factor 1)
- CCDC116 (coiled-coil domain containing 116)
- CPS1 (carbamoyl-phosphate synthase 1)
- SLEAR (STAT1 regulated ILF2 complex interacting lncRNA)
- MIR5189 (microRNA 5189)
- C12orf57 (chromosome 12 open reading frame 57)
- H2BC26 (H2B clustered histone 26)
- ABTB3 (ankyrin repeat and BTB domain containing 3)
- CDCA2 (cell division cycle associated 2)
- H2BC17 (H2B clustered histone 17)
- LOC100505835
- LOC643355
- STAC3 (SH3 and cysteine rich domain 3)
- SPOCD1 (SPOC domain containing 1)
- DYNC1I1 (dynein cytoplasmic 1 intermediate chain 1)
- AK5 (adenylate kinase 5)
- SH3GL3 (SH3 domain containing GRB2 like 3, endophilin A3)
- IGDCC4 (immunoglobulin superfamily DCC subclass member 4)
- ANKRD13A (ankyrin repeat domain 13A)
- MIR135A2 (microRNA 135a-2)
- GCNT2 (glucosaminyl (N-acetyl) transferase 2 (I blood group))
- ELFN1 (extracellular leucine rich repeat and fibronectin type III domain containing 1)
- H2AC12 (H2A clustered histone 12)
- H2BC7 (H2B clustered histone 7)
- TMEM54 (transmembrane protein 54)
- PLPPR2 (phospholipid phosphatase related 2)
- NAV2-AS5 (NAV2 antisense RNA 5)
- SMTN (smoothelin)
- IP6K3 (inositol hexakisphosphate kinase 3)
- SPINK2 (serine peptidase inhibitor Kazal type 2)
- CD52 (CD52 molecule)
- SYT14 (synaptotagmin 14)
- NRP2 (neuropilin 2)
- ATXN1 (ataxin 1)
- CSRNP3 (cysteine and serine rich nuclear protein 3)
- SLC39A13 (solute carrier family 39 member 13)
- SNORA36C (small nucleolar RNA, H/ACA box 36C)
- TAS2R14 (taste 2 receptor member 14)
- PRKG1-AS1 (PRKG1 antisense RNA 1)
- ADGRL2 (adhesion G protein-coupled receptor L2)
- POU2F1 (POU class 2 homeobox 1)
- PTPRD (protein tyrosine phosphatase receptor type D)
- SNORD81 (small nucleolar RNA, C/D box 81)
- LSMEM1 (leucine rich single-pass membrane protein 1)
- TSPAN13 (tetraspanin 13)
- TNS2 (tensin 2)
- LYN (LYN proto-oncogene, Src family tyrosine kinase)
- TSPO2 (translocator protein 2)
- SMARCA2 (SWI/SNF related BAF chromatin remodeling complex subunit ATPase 2)
- MIR9-1HG (MIR9-1 host gene)
- MAP3K8 (mitogen-activated protein kinase kinase kinase 8)
- SRF (serum response factor)
- CECR3 (cat eye syndrome chromosome region, candidate 3)
- CEP128 (centrosomal protein 128)
- TPM2 (tropomyosin 2)
- PTCH1 (patched 1)
- MIR5700 (microRNA 5700)
- RASSF5 (Ras association domain family member 5)
- PROX1 (prospero homeobox 1)
- KRTAP29-1 (keratin associated like protein 29-1)
- HMX2 (H6 family homeobox 2)
- H2AC21 (H2A clustered histone 21)
- JARID2 (jumonji and AT-rich interaction domain containing 2)
- KMT2A (lysine methyltransferase 2A)
- MAST2 (microtubule associated serine/threonine kinase 2)
- NRON (non-coding repressor of NFAT)
- CHD9 (chromodomain helicase DNA binding protein 9)
- REM2 (RRAD and GEM like GTPase 2)
- RGS9 (regulator of G protein signaling 9)
- RNU12 (RNA, U12 small nuclear)
- DLX6 (distal-less homeobox 6)
- LINC00701 (long independently transcribed non-coding RNA 701)
- MEMO1 (mediator of cell motility 1)
- H2AC4 (H2A clustered histone 4)
- CDC25B (cell division cycle 25B)
- ABCC8 (ATP binding cassette subfamily C member 8)
- RFX3 (regulatory factor X3)
- SYNE1 (spectrin repeat containing nuclear envelope protein 1)
- FLJ13224 (uncharacterized LOC79857)
- SNORD58A (small nucleolar RNA, C/D box 58A)
- IL25 (interleukin 25)
- ELF3 (E74 like ETS transcription factor 3)
- TSNAX (translin associated factor X)
- GRIN2A (glutamate ionotropic receptor NMDA type subunit 2A)
- EBF3 (EBF transcription factor 3)
- VPREB3 (V-set pre-B cell surrogate light chain 3)
- PRRC2A (proline rich coiled-coil 2A)
- PRRX1 (paired related homeobox 1)
- ESRRA (estrogen related receptor alpha)
- EML2 (EMAP like 2)
- GADD45A (growth arrest and DNA damage inducible alpha)
- SPRED1 (sprouty related EVH1 domain containing 1)
- FRMD4B (FERM domain containing 4B)
- H2BC18 (H2B clustered histone 18)
- LOC100132078 (uncharacterized LOC100132078)
- H2AC20 (H2A clustered histone 20)
- H2AC6 (H2A clustered histone 6)
- CDK2 (cyclin dependent kinase 2)
- AKAP1 (A-kinase anchoring protein 1)
- KIAA1217 (KIAA1217)
- H2BC10 (H2B clustered histone 10)
- PTEN (phosphatase and tensin homolog)
- H2BC1 (H2B clustered histone 1)
- KCNJ1 (potassium inwardly rectifying channel subfamily J member 1)
- H2BC14 (H2B clustered histone 14)
- MID1IP1 (MID1 interacting protein 1)
- SPMIP8 (sperm microtubule inner protein 8)
- NFE2L1 (NFE2 like bZIP transcription factor 1)
- DRD2 (dopamine receptor D2)
- LDLRAP1 (low density lipoprotein receptor adaptor protein 1)
- FOXN1 (forkhead box N1)
- TMEM150A (transmembrane protein 150A)
- HOXA1 (homeobox A1)
- LINC03041 (long independently transcribed non-coding RNA 3041)
- FBXO24 (F-box protein 24)
- BAZ2A (bromodomain adjacent to zinc finger domain 2A)
- ZIC3 (Zic family zinc finger 3)
- PCDH20 (protocadherin 20)
